Disease: Facial dysmorphism-ocular anomalies-osteopenia-intellectual disability-dental anomalies syndrome
Species: Homo sapiens
Database: Orphanet rare diseases and associated genes
Description: A rare, genetic developmental defect during embryogenesis disorder characterized by craniofacial dysmorphism (incl. brachycephaly, prominent forehead, sparse lateral eyebrows, severe hypertelorism, upslanting palpebral fissures, epicanthal folds, protruding ears, broad nasal bridge, pointed nasal tip, flat philtrum, anteverted nostrils, large mouth, thin upper vermilion border, highly arched palate and mild micrognathia) associated with osteopenia leading to repeated long bone fractures, severe myopia, mild to moderate sensorineural or mixed hearing loss, enamel hypoplasia, sloping shoulders and mild intellectual disability.
Identifier: ORPHA:314555
Parent terms: is a Dysostosis with predominant craniofacial involvement; is a Malformation syndrome with odontal and/or periodontal component; is a Multiple congenital anomalies/dysmorphic syndrome-intellectual disability; is a Genetic multiple congenital anomalies/dysmorphic syndrome-intellectual disability; is a Rare genetic odontal or periodontal disorder; is a Rare genetic disorder involving multiple structures of the eye; is a Rare disorder involving multiple structures of the eye

Associated genes (1):
- IRX5 (iroquois homeobox 5): disease-causing germline mutation(s), PMID:22581230
